Organism: Homo sapiens
Source: Harmonizome dataset GO Biological Process Annotations 2023
Set type: biological process
Association: gene-biological process associations from curated gene annotations
Measurement: association by literature curation

Genes (20):
SORL1 LRP1 IGF1 PLAU BMPR1A TRIB1 NELL1 SERPINE1 PDGFB CCL5 NDRG4 CCN4 ACE PDGFRB IGFBP5 VTN PDGFA SLIT2 S100A11 IGFBP3

Gene list: regulation of smooth muscle cell migration
Any process that modulates the frequency, rate or extent of smooth muscle cell migration. (Gene Ontology, GO_0014910)
Link: http://amigo.geneontology.org/amigo/term/GO_0014910
